mitotic centrosome separation
Rattus norvegicus, Gene Ontology annotations

Separation of duplicated centrosome components at the beginning of mitosis. The centriole pair within each centrosome becomes part of a separate microtubule organizing center that nucleates a radial array of microtubules called an aster. The two asters move to opposite sides of the nucleus to form the two poles of the mitotic spindle.

Identifier: GO:0007100
Parent terms: is a centrosome separation; is a mitotic cell cycle process; part of mitotic nuclear division
Aspect: biological process
Evidence codes: IBA biological aspect of ancestor; ISO sequence orthology

Genes annotated directly (5):
- Aurka (aurora kinase A): acts upstream of or within, ISO
- Kif11 (kinesin family member 11): acts upstream of or within, ISO
- Nde1 (nudE neurodevelopment protein 1): involved in, IBA
- Ndel1 (nudE neurodevelopment protein 1-like 1): acts upstream of or within, ISO | involved in, IBA
- Nup62 (nucleoporin 62): involved in, ISO
